# 3-oxoacyl-[acyl-carrier-protein] synthase activity

Organism: Danio rerio
Source: Gene Ontology annotations
Aspect: molecular function
Evidence codes: IBA biological aspect of ancestor; IEA electronic annotation

Catalysis of the reaction: acyl-[acyl-carrier protein] + malonyl-[acyl-carrier protein] = 3-oxoacyl-[acyl-carrier protein] + CO2 + [acyl-carrier protein].

Genes annotated directly (4):
- fasn (fatty acid synthase): enables, IEA
- fasn2 (fatty acid synthase 2): enables, IEA
- oxsm (3-oxoacyl-ACP synthase, mitochondrial): enables, IEA; IBA
- pks1 (polyketide synthase 1): enables, IEA

Identifier: GO:0004315
Synonyms: 3-oxoacyl-[acyl-carrier protein] synthase activity; 3-oxoacyl-ACP synthase activity; ketoacyl-ACP synthase activity
Parent terms: is a acyltransferase activity, transferring groups other than amino-acyl groups
